Compounds and their targets, DrugCentral
Organism: Rattus norvegicus

methyltestosterone: Ar (pIC50 7.8; transcription factor)
trenbolone hexahydrobenzylcarbonate: Ar (pIC50 8.58; transcription factor)
sulfasalazine: Ar (pKi 4.533; transcription factor); Akr1b1 (pIC50 4.768; enzyme)
nelfinavir: Ar (pKi 4.615; transcription factor)
lovastatin: Ar (pKi 4.697; transcription factor); Hmgcr (pIC50 8.52; enzyme)
methylprednisolone: Ar (pKi 4.75; transcription factor)
dexamethasone: Ar (pKi 4.786; transcription factor); Fabp1 (pKi 4.66; unclassified); Nr3c1 (pIC50 7.66; transcription factor)
dexamethasone phosphate: Ar (pKi 4.79; transcription factor); Fabp1 (pKi 4.66; unclassified); Nr3c1 (pIC50 7.66; transcription factor)
flutamide: Ar (pKi 5.049; transcription factor); Abcb11 (pIC50 4.1; transporter)
estrone: Ar (pKi 5.111; transcription factor)
mestranol: Ar (pKi 5.147; transcription factor)
zinc chloride: Ar (pKi 5.363; transcription factor); Gpr39 (pEC50 5.39; gpcr)
gentian violet: Ar (pKi 5.43; transcription factor); Adra1b (pKi 5.701; gpcr)
hexachlorophene: Ar (pKi 5.479; transcription factor)
periciazine: Ar (pKi 5.52; transcription factor)
lacidipine: Ar (pKi 5.583; transcription factor)
clobetasol propionate: Ar (pKi 5.599; transcription factor); Nr3c1 (pIC50 8.5; transcription factor); Abcb11 (pIC50 4.46; transporter)
etynodiol: Ar (pKi 5.685; transcription factor)
budesonide: Ar (pKi 5.963; transcription factor); Nr3c1 (pIC50 8.54; transcription factor)
beclometasone dipropionate: Ar (pKi 5.96; transcription factor); Nr3c1 (pIC50 8.54; transcription factor)
fluorometholone: Ar (pKi 6.067; transcription factor)
acetophenazine: Ar (pKi 6.1; transcription factor)
halcinonide: Ar (pKi 6.229; transcription factor)
hydroxyprogesterone caproate: Ar (pKi 6.307; transcription factor)
oxymetholone: Ar (pKi 6.863; transcription factor)
tibolone: Ar (pKi 7.123; transcription factor)
norethindrone acetate: Ar (pKi 7.149; transcription factor)
ethisterone: Ar (pKi 7.357; transcription factor)
chlormadinone: Ar (pKi 7.68; transcription factor)
megestrol acetate: Ar (pKi 7.699; transcription factor)
ethylestrenol: Ar (pKi 7.745; transcription factor)
stanozolol: Ar (pKi 7.824; transcription factor)
bicalutamide: Ar (pKi 7.85; transcription factor); Pgr (pKi 5.14; transcription factor)
danazol: Ar (pKi 8.097; transcription factor)
estradiol benzoate: Ar (pKi 8.156; transcription factor)
mifepristone: Ar (pKi 8.255; transcription factor); Nr3c1 (pIC50 8.85; transcription factor); Pgr (pIC50 8.46; transcription factor)
levonorgestrel: Ar (pKi 8.37; transcription factor)
nandrolone: Ar (pKi 8.678; transcription factor)
nandrolone decanoate: Ar (pKi 8.68; transcription factor)
testosterone: Ar (pKi 8.85; transcription factor); Srd5a1 (pIC50 5.72; enzyme); Srd5a2 (pIC50 5.72; enzyme)
